positive regulation of bone mineralization
Sus scrofa, Gene Ontology annotations

Any process that activates or increases the frequency, rate or extent of bone mineralization.

Identifier: GO:0030501
Synonyms: up regulation of bone mineralization; up-regulation of bone mineralization; upregulation of bone mineralization
Parent terms: is a regulation of bone mineralization; is a positive regulation of ossification; is a positive regulation of biomineral tissue development
Regulates: positively regulates bone mineralization
Child terms with annotated genes: positive regulation of bone mineralization involved in bone maturation (3)
Aspect: biological process
Evidence codes: IBA biological aspect of ancestor; IEA electronic annotation; ISS sequence or structural similarity

Genes annotated directly (5):
- PTH (parathyroid hormone): involved in, IBA; IEA
- I3L7W9: involved in, IBA
- PTN (pleiotrophin): involved in, ISS; IEA
- ATP2B1 (ATPase plasma membrane Ca2+ transporting 1): involved in, ISS
- MEF2C (myocyte enhancer factor 2C): involved in, ISS

Genes annotated directly: involved in, IEA (16):
- CCN1 (cellular communication network factor 1)
- ALOX5 (arachidonate 5-lipoxygenase)
- BMP7 (bone morphogenetic protein 7)
- PKDCC (protein kinase domain containing, cytoplasmic)
- BMP6 (bone morphogenetic protein 6)
- SLC8A1 (solute carrier family 8 member A1)
- ACVR2A (activin A receptor type 2A)
- NELL1 (neural EGFL like 1)
- FZD9 (frizzled class receptor 9)
- ATRAID (all-trans retinoic acid induced differentiation factor)
- OSR1 (odd-skipped related transcription factor 1)
- BMPR1B (bone morphogenetic protein receptor type 1B)
- BMP2 (bone morphogenetic protein 2)
- SLC20A2 (solute carrier family 20 member 2)
- ISG15 (ISG15 ubiquitin like modifier)
- FBN2 (fibrillin 2)

Further genes annotated to more specific terms (2):
- ACTN3 (actinin alpha 3)
- LTF (lactotransferrin)
